GO term: regulation of DNA damage checkpoint
Species: Mus musculus
Database: Gene Ontology annotations
Description: Any process that modulates the frequency, rate or extent of a DNA damage checkpoint.
Identifier: GO:2000001
Parent terms: is a regulation of cellular response to stress; is a regulation of cell cycle checkpoint
Regulates: regulates DNA damage checkpoint signaling
Child terms with annotated genes: regulation of mitotic DNA damage checkpoint (2); negative regulation of DNA damage checkpoint (3); positive regulation of DNA damage checkpoint (3)
Aspect: biological process
Evidence codes: IBA biological aspect of ancestor; IDA direct assay; IEA electronic annotation; IMP mutant phenotype; ISO sequence orthology; ISS sequence or structural similarity; NAS non-traceable author statement

Genes annotated directly (16):
- Brcc3 (BRCA1/BRCA2-containing complex, subunit 3): involved in, NAS PMID:14636569
- Rfwd3 (ring finger and WD repeat domain 3): involved in, IEA; ISO
- Babam2 (BRISC and BRCA1 A complex member 2): involved in, NAS PMID:14636569
- Rpa2 (replication protein A2): involved in, ISS; IEA; ISO
- Fem1b (fem 1 homolog b): involved in, ISS; IEA; ISO
- Brca1 (breast cancer 1, early onset): involved in, NAS PMID:14636569
- Cul4a (cullin 4A): acts upstream of or within, IMP PMID:19481525
- Rnaseh2b (ribonuclease H2, subunit B): acts upstream of or within, IMP PMID:22802351
- Bard1 (BRCA1 associated RING domain 1): involved in, NAS PMID:14636569
- Cry1 (cryptochrome circadian regulator 1): involved in, IDA PMID:24489120
- Wdr76 (WD repeat domain 76): involved in, IBA
- Nek1 (NIMA (never in mitosis gene a)-related expressed kinase 1): involved in, IMP PMID:18843199
- Brca2 (breast cancer 2, early onset): involved in, NAS PMID:14636569
- Etaa1 (Ewing tumor-associated antigen 1): involved in, ISS; IBA; IEA; ISO
- Rad51 (RAD51 recombinase): involved in, NAS PMID:14636569
- Fbxo4 (F-box protein 4): acts upstream of or within, IMP PMID:21911473

Complexes and other annotated entities (1):
- BRCC ubiquitin ligase complex: involved in, NAS PMID:14636569

Further genes annotated to more specific terms (6):
Brd4, Ccar2, Chek2, Map3k20, Ppp1r10, Tti1
